abnormal white adipose tissue morphology
Mus musculus, Mouse Genome Informatics, Mammalian Phenotype annotations of single-gene genotypes

any structural anomaly of the connective tissue consisting of fat-storing cells and arranged in lobular groups or along minor blood vessels

Identifier: MP:0002970
Synonyms: abnormal WAT morphology
Parent terms: is a abnormal adipose tissue morphology
Child terms with annotated genes: abnormal white adipose tissue amount (132); abnormal white fat cell morphology (128); abnormal hypodermis fat layer morphology (126); abnormal white adipose tissue mass (14); browned white adipose tissue morphology (3)

Genes whose perturbation gives this phenotype (23):
- Cideb (cell death-inducing DNA fragmentation factor, alpha subunit-like effector B): Cideb<tm1Pli>/Cideb<tm1Pli> PMID:17646209
- Ccdc92 (coiled-coil domain containing 92): Ccdc92<tm1a(KOMP)Mbp>/Ccdc92<tm1a(KOMP)Mbp> PMID:36594018
- Kdm3a (lysine (K)-specific demethylase 3A): Kdm3a<tm1.1Jsak>/Kdm3a<tm1.1Jsak> PMID:19624751
- Agtrap (angiotensin II, type I receptor-associated protein): Agtrap<tm1Tamk>/Agtrap<tm1Tamk> PMID:23902639
- Angptl6 (angiopoietin-like 6): Angptl6<tm1Yo>/Angptl6<tm1Yo> PMID:15778720
- Lepr (leptin receptor): Lepr<db>/Lepr<db> PMID:29551634
- Adipoq (adiponectin, C1Q and collagen domain containing): Adipoq<tm1Ish>/Adipoq<tm1Ish> PMID:23684624
- Pnpla2 (patatin-like phospholipase domain containing 2): Pnpla2<tm1Rze>/Pnpla2<tm1Rze> PMID:16675698
- Aebp1 (AE binding protein 1): Aebp1<tm1Hsro>/Aebp1<tm1Hsro> PMID:17299101
- Apmap (adipocyte plasma membrane associated protein): Apmap<tm1.2Jgbs>/Apmap<tm1.2Jgbs> PMID:28559441
- Cidec (cell death-inducing DFFA-like effector c): Cidec<tm1Maka>/Cidec<tm1Maka> PMID:18654663
- Ppargc1b (peroxisome proliferative activated receptor, gamma, coactivator 1 beta): Ppargc1b<tm1.1Avp>/Ppargc1b<tm1.1Avp> PMID:17090215
- Steap4 (STEAP family member 4): Steap4<tm1Dgen>/Steap4<tm1Dgen> PMID:17482547
- Cebpa (CCAAT/enhancer binding protein alpha): Cebpa<tm1.1(Cebpb)Ylee>/Cebpa<tm1.1(Cebpb)Ylee> PMID:10982846; Cebpa<tm1.1(Cebpb)Ylee>/Cebpa<tm1.1Gonz> PMID:10982846
- Lep (leptin): Lep<ob>/Lep<ob> PMID:29551634
- Pparg (peroxisome proliferator activated receptor gamma): Pparg<tm1Yec>/Pparg<tm1Yec> PMID:15249658; Pparg<tm2(tTA)Yba>/Pparg<+> PMID:17921248
- Sim1 (single-minded family bHLH transcription factor 1): Sim1<tm1Fan>/Sim1<+> PMID:11448938
- Rbl1 (RB transcriptional corepressor like 1): Rbl1<tm1Mru>/Rbl1<tm1Mru> PMID:16271529
- Opa3 (optic atrophy 3): Opa3<m1Votr>/Opa3<m1Votr> PMID:22869679
- Ffar4 (free fatty acid receptor 4): Ffar4<tm1(KOMP)Vlcg>/Ffar4<tm1(KOMP)Vlcg> PMID:27853148
- Bscl2 (BSCL2 lipid droplet biogenesis associated, seipin): Bscl2<tm1.1Lchan>/Bscl2<tm1.1Lchan> PMID:24358199
- Lipe (lipase E, hormone sensitive type): Lipe<tm1Ishi>/Lipe<tm1Ishi> PMID:10639158
- Cyp19a1 (cytochrome P450, family 19, subfamily a, polypeptide 1): Cyp19a1<tm1Sih>/Cyp19a1<tm1Sih> PMID:25447050

Further genes annotated to more specific terms (293):
Tgfb1, Lrrc8c, Gucy2c, Alms1, Ercc1, Htr2c, Aldh18a1, Bag3, Ikbkg, Prlh, Npr3, Aktip, Cbl, Gusb, Foxo6, Lypd3, Slc25a24, Agpat2, Serpine1, Tmeff2, Pcna, Arv1, Snrk, Aida, Gprc6a,
Pon3, Psmb10, Plscr3, Cdkn1a, Pgf, Plin2, Npy2r, Lcn2, Coprs, Krt71, Scd1, Mfsd2a, Crtc1, Fam13a, Ccdc3, Gdf3, Sik2, Pkp1, Osmr, Lyplal1, Insig1, Leprot, Dgat2, Impact, Rln3,
Ifrd2, Lef1, Il11, Akr1b7, Amer1, Gm16364, Adcy3, Phf2, Asap1, Pck1, Lipa, Arhgap1, Arrdc3, Prkag2, Atm, Zbtb22, Sln, Rassf9, Plin1, Snap25, Cav1, Dnajc15, Hrh1, Ksr1, Hr,
Pdyn, Polg, Cisd2, Adipor1, Wdr13, Sgms1, Adamts17, Prkar2b, Gk5, Gabbr1, Alkal2, Gatm, Mcoln1, Pnliprp1, Prdx3, Nipbl, Hdc, Tbc1d1, Gip, Tk2, Dsg4, C1qtnf1, Mpzl3, Abhd6, Ache,
Cidea, Sqstm1, Glra1, Cnot3, Apoc3, Gdf15, Pou3f2, Fabp5, Cmklr2, Twist2, Mtfmt, Otp, Creb3, Myc, Dnajb4, Lncenc1, Hsd11b1, Sik3, Igfbp3, Stim1, Adcyap1, Esrra, Id2, Ehd2, E2f3,
Mir22, Plin3, Fgl1, Crtc3, Rai1, Rps6ka3, Serpina3c, C3, Saa3, Terf2ip, Lztfl1, Fcor, Dock7, Vegfb, Arid5b, Ark2n, Mirc54, Prmt3, Arhgef11, Eprs1, Arhgap5, Nos2, Abcg8, Trib1, Trpv1,
Or12d17, Sirt1, Mc3r, Kl, Hat1, Tlr2, Ghr, Il18, Ppard, Npy4r, Fgf21, Abcg5, Tkt, Bmal1, Zfp36, C2cd5, Mlxipl, Gh, Brca1, Bub1b, Fmo5, Reep1, Rhbdf1, Nr2c2, Cby1,
Zmpste24, Gpd2, Opn3, Sh3pxd2b, Igf2bp2, Itprid2, Lbr, Lncpint, Lpo, Abca7, Hif1an, Ucp1, Apol6, Tbc1d4, G0s2, Foxa3, Gnas, Lpin1, Hnf1a, Npffr2, Mir378a, Ewsr1, Csf2, Sprtn, Maf1,
Cxcl14, Crebbp, Ncor2, Braf, Lnpep, Ces1g, Pgrmc1, Brs3, Zdhhc13, Ad, Lmna, Pycr2, Enpp1, Cspg4, Lgals12, Ptpn11, Angptl2, Mapk8, Ptpn1, Ninj2, Eif4ebp1, Vgf, Cnot6l, Ncor1, Mirc33,
Mark2, Ncoa3, Crhr2, Oma1, Smtn, C1qtnf2, Adgra1, Ces1d, Akt2, Epg5, Ap1s2, Nr1h4, Sh3kbp1, Trp53, Pyy, Npy6r, Sirt7, Pla2g1b, Htr4, Mbd5, Clstn3, Rapgef3, Sertad2, Col5a3, Dguok,
Plaat3, Sirt6, Gpsm1, Cdkn1b, Cdkal1, Acot13, Esr1, Ins2, Fen1, Acacb, Phf6, Mpv17, Ifrd1, Nos3, Mark3, Fbn1, Pnpla7, B4galt1, Ntsr1, Mrap2, Pcsk1, Chd2, Zfp516, Pik3r1, Rps9,
Ebf1, Sra1, Hells, Ankrd26, Dhcr24, Agtr2, Dsg3, Ccny, Fto, Zfp469, Rab18, Lclat1, Efemp1, Cyp4x1, Kcnj11, Phyh, Samd4, Gcgr
